Sppl2a
Mus musculus, miEAA, NPInter mature

microRNAs (7):
mmu-miR-139-5p, mmu-miR-3064-5p, mmu-miR-141-3p, mmu-miR-200a-3p, mmu-miR-3085-3p, mmu-miR-7229-5p, mmu-miR-411-3p
